# FYN (FYN proto-oncogene, Src family tyrosine kinase)

Organism: Homo sapiens
Source: KEA3, STRING library
Content: functional partners from STRING

Associated proteins (2356):
TCERG1, NR3C1, MYLK4, ITGA6, SPRY1, RAP2A, HLA-DRB1, CYLD, CD276, TSSK2, FOXO3, ARRB2, VAMP7, TLR7, CAPN6, OCLN, TMCC3, CLIC4, CLEC4E, NRG1, CAPN3, OSTF1, NPHS1, WNT3, CACNA1C,
SORBS2, RGS21, RABL2A, CAPN5, ITPKB, MMP7, CSNK2A1, LRRC1, OBI1, RGS16, ARPC1A, CDKN2D, MAPK1, NFKB1, ALOX12, ROBO2, CERS1, SEMA4A, PHLPP2, CHGB, CD72, SMAD3, BECN1, ANXA5, CD3D,
ACTR2, FKBP10, KIF17, INPPL1, PTN, SASH3, SOS1, CPA1, GSX2, GLRA4, FNBP1, PPEF1, SPRED2, EPHA4, VAMP8, SCN2A, CDCP1, CAMKK2, IL18, PTK2B, VAV2, STAT6, CFH, GZMA, CAV2,
ROS1, WDFY2, SLC26A5, TNFRSF10B, SKP1, RASL11B, CAP1, RIT2, WDR48, PKM, NR4A1, CXCL12, EEF2, RAB2A, PRKCZ, POTEF, SLC1A3, CALCOCO2, RRAD, EZH2, TM4SF4, GABRB2, FRK, PDCD6IP, PALS1,
RAB27A, FOXP3, CSF1R, SPHK2, EFNA2, ITGAV, FZD7, IRF1, ITGB3, RAP1GDS1, GABBR2, HTR6, SPHK1, CTNNB1, MSMB, ARF1, AKAP12, JAK1, TOM1L2, PPA2, RHOBTB2, SERPINA4, CD300LF, BACE1, REM2,
LILRB1, AAK1, ITGA4, ENO4, DOCK3, FLNC, PPP1R1B, KIF20B, APBB1IP, CD1D, BLK, TAB1, CD40LG, CDC27, IL10, MSN, ARL2, IRS1, ETV6, SH2B2, MAPK14, PDZK1, ID3, FASTK, FOS,
ATG7, PTPRR, SRC, NTN1, ADRB2, DERL3, PLCD4, CDK2, ACTR3B, CNTN4, FGFR3, PPM1L, DAPK2, DUSP15, PPP1R12A, MAPKAPK2, NUP153, GIT2, ACTG2, FGFR4, IL2RA, COL1A2, NES, PBX1, PLEC,
TCF7L2, LLGL2, CDKN1B, ADD1, DECR1, CD9, EPHB2, AGO2, RGS3, SHC2, CISH, SEMA6B, BCL6, RAPSN, ENAH, BMX, ABL2, MAP2K4, IL15, ELMO1, ARL8A, YAP1, EPHA3, ABI2, LONRF2,
FKBP2, G3BP1, SDCBP, CACNA1D, UBC, CAMK1, CPLANE2, MCL1, FLT1, HDAC2, BLNK, KLRC1, SORBS1, TSC2, SPP1, MAPK8, RHOC, CTRL, PPT2, CDC34, FURIN, HTR4, TLR10, DOK6, S1PR2,
UCK1, IL2, CALM1, PTPRQ, ARNT2, PDLIM7, PTPN4, NEO1, HMGB1, LRRIQ1, GABARAP, S1PR1, MAP2K6, RHOV, CCR2, GRIA3, PLCH1, SLC37A2, RALA, CTSA, ITGB5, DUSP6, DIRAS1, ZDHHC6, ANKRD40,
PLCG2, KCNAB1, PARP1, NUMB, RHOF, EPRS1, HMGB2, TGOLN2, STK11, PTPN20, VAMP2, BRDT, FCGR2A, ICOS, YARS1, CAMK1G, PIK3CA, GDF1, DUSP9, RAC2, CD226, CASP9, ITPKC, RGS2, ARK2C,
ACTG1, ANKRD12, S100B, EYA4, MAPK11, TRPC3, SLC37A1, CDC25A, TMEM47, CYTH2, CDH17, GABRG3, LIMS1, GDF3, STAT5A, ABI3, FGF13, MAPK13, PRUNE2, CLIP4, FCER1G, PLCG1, ACTN4, DHCR7, UTRN,
ADCY2, ANTXR2, PARK7, CCR5, LIMK1, GABRA5, CAST, RHEBL1, PDGFRB, CAMK1D, DLG1, FOXM1, EGFLAM, RGS1, STAT4, MYL6, CACNB4, NTF4, PPM1N, PHB1, UBE2D1, GRB10, ACTB, DOCK5, RPS6KA3,
WASF3, PSTPIP1, INPP5D, YWHAB, CAMK2D, SLC2A14, PPP3CB, TNS2, EFNB1, MAPK7, APOA4, DRD3, STIM1, MAGI3, CD2, CNR1, PPP2CB, HMCN1, SCN9A, PTPRO, STK38L, ATXN2L, UBE2I, RIOK1, RNF128,
DGKB, TRIP10, MAPRE1, PRKCH, ORAI1, TGM5, SIM2, PARD6G, NPPC, HBE1, MX1, CFL1, CYTIP, PRKCD, GNRHR, REL, RHOQ, PKLR, NF1, ARHGEF7, NRP1, PICALM, IL17A, ITGB2, MEF2C,
PICK1, NOTCH1, GFRA1, PTGDS, PTPRZ1, FBXW11, GSTM3, PDP1, GIT1, SLIT2, EFNA3, PAK5, EPHB3, BTLA, MAP1LC3B2, CDH3, PLAT, ACTN1, GRAP2, FZD5, SMARCC1, ANKS6, SMAD7, TK1, DUOX2,
DSTN, IL4, NEDD4, TSSK6, CTTN, LNX1, SNAP25, KIF21A, BMP15, PKN3, XPO1, PARD6B, IGF2, MAPK10, AQP1, TSG101, WWP2, PPM1D, CD36, LAIR1, BMP6, FOXF2, RTKN, GLRA1, SEC22B,
PLXNB3, TLR4, UBE2G1, SLC11A2, DUSP22, ITGB4, USP32, SEMA4D, LPP, STIM2, ERVW-1, DUOX1, FRAT2, RAD51C, BCL2L11, RAB4A, UAP1, ATAD2B, AKAP5, MYL3, GSTM4, ATP2B4, CYCS, ATR, RHOD,
PPP1CC, RNASEL, SPEN, EGF, LMX1A, GAPDH, HNRNPA1L2, EFNA1, BIRC5, FOSL1, LOX, A1BG-AS1, YWHAE, CAPN13, H3-7, CNTRL, PDIA2, KIF23, PIK3R2, KLF2, GRIP1, HLA-DQB1, ILKAP, PPP5C, MFGE8,
PFN1, HACE1, NTN4, DMC1, CXCR5, CD8A, NECTIN2, CCND2, DOK1, TULP1, SORL1, CD37, SOCS7, PALS2, UNC5B, NGFR, GDF6, CUL2, THRB, LEFTY1, ID2, RAB5A, CD6, RTN4, TRAF3,
WDTC1, RND2, PRKAA1, DCBLD2, KIAA1614, SMAD2, IGF1, INSR, ANKRD17, SEMA6D, MED28, GNA11, VLDLR, FMR1, APOA1, JAK3, PTH, FKBP9, CCR7, PTEN, ASAP2, ARL4C, WNT5B, JUNB, CD4,
DOCK4, CD40, HTR7, PDZD2, RGS19, FBXO42, CD44, OSR2, DSG4, FOXA2, CTNND1, CAPN10, UNC5A, UNC119, SOCS5, DLGAP1, NTRK1, CANX, DISC1, CTSB, KAT2B, TSSK4, AFDN, MACF1, MAP3K2,
TP53, HTT, DAG1, RERG, GBA1, SCN5A, CAPN12, TRIP6, MALT1, RELB, FNBP1L, AKAP1, RAB12, TTBK1, MYO18A, IL3, ANK2, BCL10, WNT2B, FRAT1, LLGL1, CNN1, TESPA1, RHOT2, GRM8,
E2F8, ZBTB16, BMP7, HSPG2, GEM, CCNA2, PNP, SMAD1, PTPRU, GNB1, UAP1L1, SLC14A1, STK38, DCC, FLNB, DPYSL2, PDIK1L, GLI3, GPC1, GDF2, PTER, ERBB2, MS4A1, GLRA2, GLRX,
DICER1, NOTCH2NLA, PTPN12, SHROOM2, BMP5, PRKCE, SRP54, HLA-A, PKN2, SNAP23, SP1, TRAF4, RRAS, FER, VEGFC, DUSP3, PTPN22, SERPINE1, BRD8, RAB39A, RYK, SH2B3, PPP2R1B, NCAM1, EIF4G2,
CLTC, MAPK8IP3, NQO1, NLGN3, ADIPOQ, LRIT1, HDAC6, OMG, CADM1, IL2RG, CSNK2A2, PIK3C2A, PAFAH1B1, IRF4, PTPN6, ANTXR1, PDZRN3, EGR2, RAB2B, IRAK4, NHERF4, TRAF1, CACNA1S, PCDH8, LEFTY2,
GAD2, PDGFB, GAB3, KDM6B, FKBP4, FKBP1B, RGS14, TTR, GABBR1, ABI1, KIRREL1, TLN2, VPREB1, HNRNPDL, WNT9A, STK40, MAPK9, UBASH3B, KEAP1, CIB1, RAB4B, RGS12, WIPF1, LIN7A, PREB,
TAOK3, CDC42, NKX2-1, SLC2A4, HSPA1A, CD84, PI3, PPP5D1P, MARVELD3, EPHA5, PCDH11X, FMNL1, IL7, ARHGAP1, AMPH, SOCS4, AKT1, RAP1A, UBR1, EFNA4, PLD2, DUSP23, ADD3, KIF21B, LRIT3,
MYCN, ZYX, CDK5R1, MMP14, PTPN5, TSSK3, SEMA3A, JAG1, SRF, PPM1K, GPR63, GAD1, COL2A1, RASGRP3, ACP1, GSTM2, PTPRD, SFRP1, SNN, PKP4, RHBDL3, MKNK2, SIRT1, CARD11, FAM167A,
NOX4, ETS1, FNBP4, PPP4C, CD58, GJA1, NRAS, ALG11, TSSK1B, SLAMF6, AR, RHOU, BATF, ITPR3, ULK3, PPM1G, EYS, CDK1, TRNAU1AP, GRIA1, RHOBTB1, HSF4, EXOC7, MET, SH3PXD2B,
G3BP2, ARHGAP35, RAP2B, CD5, CDH1, VCP, KHDRBS1, HNRNPK, MYB, DIABLO, RAB7B, HEG1, POTEI, ROCK1, SMAD5, SUV39H2, POMC, HSD3B1, PASK, SAV1, IGF2BP1, RGS8, SMAD4, NUAK1, PLXNA4,
CD8B, FRS2, PLXNB1, GABRG2, ITCH, MDM2, FKBP1C, NCK1, HSP90AB1, ALG2, ECT2L, BIRC6, MYD88, CNTN6, HBEGF, DIRAS3, MEGF6, OGA, CD22, RGS13, VAV1, SEC23A, GZMB, KDR, CREB1,
MAP1LC3B, SGK2, ERBB3, CD274, TANC2, IL5RA, CD79A, ARAF, TIAM1, TWF2, INS-IGF2, PLP1, MOS, PLCL1, SPAST, INPP5A, TYMP, FCGR1A, HHAT, PIDD1, DLG4, RABL2B, IGHV3-11, SELL, SH3PXD2A,
GDF5, PTPN1, PP2D1, CSF2, GPR132, FOSB, GSTA4, RTN4R, BAZ2A, CD69, DIAPH2, BRAF, TRAP1, ENO3, ZDHHC20, ERLEC1, TNFSF11, DIAPH1, BTK, QKI, PAX1, CD48, CD244, SMARCC2, PTPN21,
FPR2, PELI2, RBX1, PDZRN4, MIB1, DNM1L, TYROBP, DOK2, PI4KB, CDKN2B, PCDHGC3, SYP, EFNA5, NRG2, MPP2, PTBP1, KCNA3, REM1, BAIAP2, HSPA8, MTSS1, DUSP5, BTC, RAD51D, CRKL,
SESTD1, PTPN23, ZDHHC15, MAP3K15, FGFR2, GRM7, PIK3R5, SCN1B, ZAP70, GPN2, UBE2C, ETNK1, BASP1, TNK1, FKBP5, CYP17A1, CYP11A1, PIK3C3, ARHGEF12, BACE2, DAAM2, FLOT2, TRAT1, ARL10, UBB,
DOCK1, MAP4K5, CBLL1, KCNA2, CNR2, PTPN7, EPS8L1, IHH, ATM, PDGFRA, CNTF, RRAS2, MRPL16, CD2AP, LRRC7, ATXN1, PPP3CC, LTBR, CDH5, ARL11, SEMA4C, ARF4, UBE2E2, PLXNA1, HSPBP1,
SLA, SLC11A1, SMARCA4, PPP2R2A, ARNT, IRF3, SYNE1, CDK16, FGF2, PPM1F, WASF1, TLN1, AURKC, TBX21, SPTBN5, PLAG1, CCNE1, CCNE2, EBP, MAPT, UBE2J1, MAP2K3, UBE2D3, CASP8, AZI2,
HPGDS, PSMC6, LRP6, NFATC2, FOXP1, DMD, EVL, TLR9, NTF3, BCL11B, GRM6, CR2, HAX1, TUBA1B, KIF5C, DUSP8, STYXL1, IL1B, CNTN3, APC2, KIRREL3, ESR2, BPTF, SOX10, PACSIN1,
KCNU1, NKX6-1, RGS20, COASY, PTPRG, PAK2, PTK2, KIFC3, TXK, FLT4, PXN, RALB, MYL9, SSH3, UBE2W, E2F4, SPTBN4, KITLG, NCOA2, TRPC4, PPP1R16B, SMO, DNAJC1, DRD1, CELSR3,
RAB7A, NRG3, MPIG6B, ENO2, MARCKS, MC4R, CAMK2B, CDC37, ADAM10, KLF5, FBN2, VCAM1, INPP5K, CUX1, BMP8B, TGFB2, TEC, LILRB3, FHDC1, SPTBN2, CAPN2, PSKH2, PRKAA2, PPP2R5C, TNF,
ARHGAP33, LTA, PTPRT, MRAP, ITGA7, BSG, ITSN1, CD19, PSD, CSF2RB, ARL14, NAP1L4, SEMA4B, SLC26A2, UBE2D2, RPTOR, PTPN13, AP5B1, PGR, HSPB3, ASPSCR1, EREG, MYL12B, DAB1, ADAMTS4,
CNKSR1, TLR8, PTPN9, NEK7, SNX17, RAPH1, STAM, CHRNA4, FKBP14, APP, TBKBP1, ARRDC2, CHEK1, STX17, AURKB, MAP3K1, SOCS1, NFKBIA, EPHA1, PTPRJ, E2F5, GPHN, PPP3CA, SEC23B, PIK3C2B,
ADGB, RASD1, YWHAZ, PLCB2, CHKB, MYC, ACTR3, ENO1, RERGL, BIRC2, PABPC4, KIF5B, SYNJ2, EPHA6, WNT2, EWSR1, RNF24, OCRL, CXCL8, PARD3B, SOCS3, AKT2, RHOJ, BRD2, OSTM1,
INPP5E, FZD8, PDZD11, IGHV4-38-2, CASS4, XRCC3, RAB3A, TH, ENTPD1, PFN2, IGF1R, MAPKAPK3, PHKG1, PLCB1, DUSP12, IL12RB1, EPB41L1, RAB11B, RASD2, MAPK12, THY1, EIF4EBP1, CDKN3, CNTN1, AURKA,
CRIPTO, CD86, DVL1, APC, GOPC, EPS8, CASP1, HNRNPA1, FKBP15, STK17B, VAMP4, S100A8, TCHP, DOK4, ADNP, CEMIP2, SOD1, UBE2L6, GRAP, PDHX, TGFB1, ETNK2, NR0B2, ITGA2, CENPV,
SLIT1, ARL5C, LIG4, USH1C, ARL6, MS4A2, CD3E, AHNAK, IL13, KAT2A, PTPRF, VWF, C8A, ARL9, ALG1L1P, PIM2, ALDH7A1, KCNB1, TCF3, LAT2, SFRP2, SH2D1B, PIK3R1, NRXN1, PPP2R5D,
KCNA4, SKAP1, PRKCB, IFNG, PSPN, RGS11, GLRB, CD28, ITGAX, DNM3, LGALS9, TLR1, NME8, SFN, BCAN, TSPAN15, ABCA1, RGS4, FZD1, RGS18, SOCS6, GSKIP, RHOA, CYBB, BARD1,
HUNK, PARD6A, ARL4D, MAP4, ARHGEF11, WASF2, RASL12, COL1A1, WBP11, SH3KBP1, SDC3, KIF20A, BCL2L1, UBE2E3, ATP7A, DRD4, SEMA3G, EP300, UBE2L3, BRD4, ARL8B, LDLR, CD59, PLXNA3, INS,
FKBP8, SEMA3D, FHOD1, TAF7L, TRIB2, EZR, SYK, TRPV6, DPYSL3, CD300LB, CTBP1, CUL5, SELE, ARHGAP32, TGFB3, NCR3, GDF15, NODAL, KLHL2, GOLGA2, BUB1B-PAK6, TAMALIN, SLAMF8, RAPGEF1, NKX6-2,
NCF1, TMPRSS2, ARL13B, PTPN2, ARL17A, PIM3, GRB14, AREG, DNAJC27, GRID2IP, ZFYVE19, GRIP2, ZEB1, VAPA, PRLR, NUMBL, RAB11A, NRTN, SNAI2, CXADR, PIK3C2G, PTPRCAP, DCLRE1C, NKRF, ADCY7,
CDK18, ACBD7, SOCS2, RABGEF1, EFNB2, GRB7, ARL5B, TRAF6, MTFR1L, TNFSF13B, INHBE, SEMA3E, RAC3, TNS3, SYNJ2BP, HSP90B1, SGK3, MAP2, RASGRP4, RASGRF2, SLAMF9, STIP1, ZBTB7B, SLC67A1, DLG2,
KLRC2, DUSP2, GRM5, TLR6, PVALB, ITGB7, ARL5A, CAMK2G, KIT, PPP3R1, GAK, FAS, INHBA, MAGI2, DAAM1, HSPA1L, DIAPH3, CTNNA1, CD209, BCR, SYNGR1, CLIC6, ANKHD1, AGT, FZD9,
PSEN2, NLRP3, NEDD9, TNFSF4, FRS3, SAG, CALR, MCAM, RASSF5, ERBB4, TJP1, GNAI1, SKP2, DIRAS2, PI4KA, MMP2, MAP2K2, ARVCF, ADD2, UBE2S, PVR, IL7R, RPL10, ADAMTS10, THEMIS2,
RBPJ, SYNJ1, PAK1, TRPC5, NYAP1, HSPA2, TEN1-CDK3, PRDM1, EIF4E, FYB1, PRL, ARL16, CLIP1, GATA2, DNM2, DPP7, SKAP2, PDK2, MICA, CNKSR2, PDPK1, ZNF205, NLGN2, LEF1, FZD4,
GRIA2, DNAJC6, LCP2, TRPS1, PARD3, AXIN2, C4BPA, ACTA1, MUSK, APBB1, IL37, KLRK1, DOK5, STAT3, EPB41, PPP1CB, HSPA4, MPZ, GDF9, ACTL6B, WASL, HSP90AA1, RNF111, HSPA5, LNX2,
REN, PLD1, PNCK, UCK2, MPP7, MPZL1, ATP8B1, EEFSEC, INHA, OGT, CAV3, NTM, MAGEC2, BTBD16, TSPAN2, FCER1A, ARF6, THBS1, MKI67, BMP2, RGS9, NCKIPSD, ADCYAP1R1, UHRF2, SIN3A,
HAVCR2, PPM1A, KRAS, LEP, CAPN8, ACTR3C, ZDHHC9, PTPRB, GAB2, PEX11G, CD3G, RND1, BDNF, RND3, FAT1, MBP, CXCR3, KDM6A, SOD3, IDO1, NHERF2, CALU, GRIN3B, FGR, DUSP4,
ZDHHC8, UBE2Z, RHOB, PCDHA9, L1CAM, HDAC1, IL3RA, NFAT5, TRIB1, CCK, UBD, HES1, IDE, FOXG1, MMP9, ITGAM, RDX, NGF, GYS2, CDKN2A, FHL2, CD63, SYNGR3, SLAMF7, PPEF2,
SHC4, MYSM1, TTN, CXCL9, PTPN3, PRKACG, IRF7, KIF1A, DDN, FMN2, UBE2E1, RGS7, PPP1R3D, TAPBP, TP53BP2, NFATC1, ASAP1, EEA1, CLU, NOTCH2, SEMA6C, DAPP1, NRXN2, ZNF106, EYA1,
RAB25, WDR18, SHC3, DSG2, CLEC6A, SIAH1, FASLG, ROBO1, CAPN14, INF2, EPHB1, SIL1, CAPN1, YTHDC1, STAM2, CD300A, PPP2R5E, SHANK2, CNTNAP1, RASL11A, CYTH1, B2M, PIGA, SIM1, SEMA7A,
APOE, TYRO3, ZBTB32, DRD5, PLXND1, SYNPO, PLCB4, TJP2, CD81, HRAS, CD38, ICAM2, KLRD1, POTEJ, HNRNPF, GFAP, RGS17, TOM1L1, RASL10A, IFITM3, PTPRC, TNFRSF4, KHDRBS2, ITGA2B, NFKB2,
MAP4K1, RGS5, PDZD7, XIAP, DPYSL5, NEIL2, CASKIN2, GOLPH3, SHH, ITGB6, TXNRD2, ADORA3, RAG1, CCL5, VEGFA, FGFR1, ALB, PTCH1, FARP2, HNF4A, CNTN5, FAM174C, PTGS2, RB1, SIRPA,
NOS1AP, PPT1, U2AF2, CD80, YWHAG, JAG2, SIT1, AKAP13, MAPK6, ATXN7, ARL3, MEF2A, FKBP7, MAP3K5, RHEB, ELANE, PGF, DUSP7, TP53RK, GRAPL, ADAM15, RPS3A, CAV1, HLA-DRA, ALG1,
PAK4, SMPD1, BMP8A, PPP2R5A, LY9, SPTB, NFE2L2, MME, MDK, PTPRS, APLP1, DVL3, CSK, DDX41, STX11, RPL10L, CAPN7, PPP2R5B, WNT3A, CAPZA2, SNX9, TNFRSF9, MATK, CLNK, SDC1,
ZFYVE1, MYH9, PTP4A1, BCL3, DBNL, PTS, MPP3, CDK6, TRIM28, ICAM1, TRPV4, TNC, JUP, MOG, PLCD3, IQSEC1, HSPA12A, MYL12A, KALRN, PAPLN, TREM2, PTPA, SMURF2, MYO10, VTN,
MAPK3, SAMSN1, EGR1, LIN7C, IRS2, CAPN11, SNX3, PTPRN2, NEK6, FOXO1, SPTBN1, PROM1, LYN, GLI1, BMP4, IKBKG, SPRN, STK3, NOS3, SH3BP5, TAF7, BACH2, PTPN11, CTBP2, PRNP,
MAG, RHOT1, ADORA2B, F2, MAPK8IP1, PDP2, PRSS12, CALCA, FLNA, BAD, MAP1S, AGAP2, SYNGR2, MAPK15, RICTOR, E2F1, FKBP1A, RELN, FZD6, P4HB, NCOA3, RGS10, MCF2, N4BP1, NTRK2,
MAP3K14, CASP3, VAMP3, RASGRF1, MYO7A, NEK2, HCST, EGFR, ADORA1, UBE3A, IGHV3-43D, MPDZ, BIN1, GNAI2, GATA1, CAT, RASGRP2, RALGDS, EDNRA, PIK3R3, HNRNPC, DYNLT1, LAMA2, HIF1A, NCSTN,
HDAC11, CAPN15, TUBA3C, SYNGAP1, EPS15L1, PAX5, RAP1GAP, FKBP3, IGDCC3, PRKACA, SCARF2, TNS1, EIF4G3, PLG, ITSN2, SLC7A5, ZDHHC5, YWHAH, ITGAL, UBE2B, SH2D1A, SERPINE2, TRPC6, AGRN, ZFPM2,
HGF, CUL1, GABRR3, ANXA2, GAP43, CENPA, RAP1B, RPS6, INPP5J, TRAF7, ZDHHC7, EFNB3, SP8, BRD1, PTP4A3, WNT5A, CENPE, ERAS, PDE4A, CALM3, COPS5, PLXNA2, SERPINA1, PLCH2, BGLAP,
RAD51, AGER, TNFAIP3, STAT1, ARL4A, ITK, PTPRA, ACTC1, BET1, LINGO1, PLAUR, PLAGL2, GDF10, IL16, COL4A6, UBE2A, CDK3, CACNA1F, NCKAP1, PSMA1, DUSP1, FCGR2B, CHEK2, DSCAML1, MAP3K8,
HTR2A, TIAM2, CCL2, CRK, CHL1, PRDM10, CXCL10, KCNMA1, HELZ2, CTLA4, RGS6, CD27, DLG3, ZNF618, STK4, KHDRBS3, GAS7, TWIST1, HNRNPA2B1, TOLLIP, CAPZA1, ADA, TRAF5, LRP8, PRND,
CUL3, MAL2, MARCHF7, EOMES, EFS, CALB1, TRPC1, RPS6KB2, PIK3CB, NOTCH3, IL6, KLRG1, RASL10B, CHRNA7, GART, SHB, LAMP1, LIG3, FES, THBS2, TRIM23, PLXNC1, AKT3, PPM1E, SPN,
SLC2A1, EPHA7, SLAMF1, UBE2O, GTF3A, PRDX6, KLRB1, GRB2, PIK3CD, PAX6, ATXN2, AP2A2, OLIG1, FCGR3A, CASR, CSN2, GUCY2D, PRKACB, ARRDC3, KCNA5, MSTN, PPARG, IL1R1, CD24, TNFRSF1A,
NCR1, ARRB1, NTSR1, RAB39B, BRCA1, RPL5, MAP2K1, DOK7, PLSCR1, SCN2B, CSNK2B, GRP, MSH2, FCER2, RAG2, SOD2, STAT5B, PSEN1, F11R, GSR, MIB2, PLCZ1, ARL1, CLIC1, CLEC7A,
BTRC, GNA15, ANK3, PTPN18, MTOR, SH3BP2, CCND3, MEGF10, GSK3A, DPYSL4, LRBA, CDK4, LIME1, DOK3, VPS35, GP6, RHOH, CKAP5, SASH1, FZD2, RASA3, CCNB1, NGEF, PHF1, CD79B,
BSCL2, MGAM, RESP18, AP2A1, ACHE, CCND1, ZSWIM8, SLIT3, ARHGAP45, CD247, ACTL6A, SHANK1, SRSF1, HMOX1, MYLK, NEDD4L, PIK3CG, CD55, POU2AF1, ERBIN, EARS2, SNX12, CBLC, RAP2C, DNM1,
INPP5B, GNG2, PTPRK, SCN1A, LPXN, MAP6, PIK3R6, UBE2N, MAPRE3, E2F3, NDFIP2, UBE3B, IL5, WNT9B, DRD2, KIF16B, NMT1, CELF2, ITIH4, PIM1, SSH1, NHERF1, SLC25A16, RPS6KA2, MELK,
EPHA8, ARHGEF1, TNFRSF11A, CXCR4, AFAP1, PAK3, DBN1, FMN1, UBE2T, ARC, FLOT1, DYRK1A, PAG1, NFATC3, ESR1, CD34, FRMPD2, ERI3, LRP1, WAS, CEACAM1, MAP2K5, ZDHHC17, PECAM1, PTPRN,
PPP1R13B, RAF1, PLXNB2, SEC61B, UBE2U, PLCL2, EPHA2, SOS2, GRM1, AXIN1, GRIN2B, NIM1K, CPD, PID1, SQSTM1, SYN1, SGK1, POTEE, MAP3K11, GDF11, C3, ITPR1, SEMA3C, BAZ1A, CALB2,
PPP1CA, PDCD1, INHBB, DOLPP1, CASK, SEMA6A, SEMA4G, SHC1, CAMK4, PPM1B, GNAI3, ERRFI1, PTPRH, NLGN1, VCL, KIF13B, CAPN9, STAT2, PKN1, HCLS1, DOCK2, DPP4, EDN1, CCNL2, ARL17B,
PRKX, DLGAP3, ARHGAP29, CAMK2A, MYL4, SRRM1, BMP3, TUBA4A, ARF5, GCM2, LGALS4, KRT19, LRGUK, AIF1, HSPA1B, EIF1AD, ANK1, HDAC9, SCN11A, RASGRP1, HSPB1, ORC1, CD300C, IFITM10, CBL,
NCK2, CACNA1B, RASA1, TXNDC9, TXNIP, STMN1, GDNF, SEMA3F, CREBBP, CDK17, OLIG2, UBE2D4, RAC1, MICAL1, SSH2, HSPB2, PPTC7, SCN4B, PPA1, LRRK2, WWTR1, SCRIB, TFRC, LAT, GRIN2A,
SEMA5A, CLASP2, DUSP10, IRF5, MCM6, SNCA, CD46, PRDX2, ADAMTS6, RAB14, IL33, IQGAP1, CLIC5, CLIC3, DVL2, RPS6KA1, GAB1, CTNND2, TRH, TNKS, HCN4, KMT2B, ITGA1, SLK, ANKRD44,
ALK, SELP, ITGB1, BMP10, F2R, PTPRM, PPP2R1A, MAF, CALM2, RHOBTB3, PLCB3, PRF1, CMA1, NAP1L3, PATJ, GRIN2D, PDE4D, GRIN3A, IGHV3-15, ZDHHC3, EPHB6, OS9, NSF, PRKCQ, NOG,
NRG4, CELF1, ARF3, CLDN2, CDK5, ABL1, UBXN10, KIF11, PCBP1, NCAN, SCN8A, APPL1, WHRN, TRAF2, JUND, GATA3, FLT3, CDH2, RHO, YES1, RAD51B, TRIB3, HLA-E, PEAK1, WNT1,
LAX1, SMAD9, SRGAP1, WNT4, TLR3, GRIK2, ITGA3, HOMER1, NFASC, EPOR, CSF1, RACK1, TXN, CFLAR, GRIN1, TLR2, PIP5K1C, ARTN, SEMA4F, MAPKAPK5, IGLL1, SNAI1, ZDHHC2, DSP, ACTA2,
CLEC1B, PARPBP, IRS4, FN1, BRD3, RAB42, NRCAM, FKBP6, ARHGEF28, EIF2AK3, LRRC4B, VASP, DERA, TIA1, GABRA4, DAB2, ADORA2A, SPTAN1, PCDHA4, APLP2, UNC5C, DERL1, ADAM17, GUK1, RET,
CLIC2, EPHB4, UBE2K, YWHAQ, FDFT1, PCDHA7, AMH, CDKN1A, SCARB1, UNC79, PRKCI, GYS1, MAP3K6, PTPN14, PAX7, TRIP11, GNAO1, BCAR1, PLCD1, PARP2, WT1, EPS15, CNN3, DAPK3, MAPK4,
SIAH2, STK24, SAMD5, ARHGEF2, LTBP2, TGFB1I1, ASB16, NPHS2, BAIAP2L1, ARL15, WDR64, ARHGDIA, INHBC, CBLB, DST, LOC102724560, TNK2, PLEK, PPP2CA, HGS, DLG5, ZDHHC21, EPB41L3, RELA, TEK,
ARHGAP5, BLTP2, GSN, ZNF622, JAK2, RIT1, CHKA, SLC2A3, KIF1B, PTGER4, HCK, GRK2, ADGRE5, IGLL5, FKBP11, ILK, KIDINS220, SPTA1, UBE2R2, HMCN2, ANKRD2, PRKCA, AGTR1, CNTN2, STH,
GDF7, RPS6KB1, NEK3, GLRA3, WEE1, MAP1B, SH2D2A, SEMA3B, HSPD1, RHOG, EVPL, DSCAM, JUN, PTPRE, PLA2G4A, CRMP1, FZD10, PLCE1, AGPAT2, UGP2, MRAS, CCN2, NCKAP1L, RSU1, SEMA5B,
ALG1L2, TRAPPC11, LRP2, EIF4G1, GRIN2C, GAB4, RXRA, SH3GL1, NF2, E2F2, LRPAP1, CD47, PPP6C, ANGPT2, ARHGDIB, RPSA, PRKDC, DERL2, TIAL1, CFL2, UBBP4, LCK, PAX3, PDLIM3, TYK2,
MAP2K7, TLR5, GSK3B, GABRG1, IL2RB, VAV3
